gap junction
Caenorhabditis elegans, Gene Ontology annotations

A cell-cell junction composed of pannexins or innexins and connexins, two different families of channel-forming proteins.

Identifier: GO:0005921
Synonyms: communicating junction; gap junction macula; gap junction plaque; macula communicans; zonula communicans
Parent terms: is a cell-cell junction
Aspect: cellular component
Evidence codes: IBA biological aspect of ancestor; IDA direct assay; IEA electronic annotation; IMP mutant phenotype; ISS sequence or structural similarity; TAS traceable author statement

Genes annotated directly (16):
- inx-21 (Innexin): is active in, IDA PMID:25195067; IBA | located in, IEA
- inx-8 (Innexin-8): is active in, IDA PMID:25195067; IBA | located in, ISS; IEA; ISS PMID:12064609
- inx-3 (Innexin-3): is active in, IBA | located in, IDA PMID:12679112; IDA PMID:33238150; IEA
- inx-9 (Innexin): is active in, IDA PMID:25195067; IBA | located in, IEA
- inx-18 (Innexin): is active in, IBA | located in, IDA (part of body wall muscle cell) PMID:24130800; IEA
- inx-22 (Innexin): is active in, IDA PMID:19502483; IDA PMID:25195067; IBA | located in, IEA
- inx-14 (Innexin-14): is active in, IDA PMID:19502483; IDA PMID:25195067; IBA | located in, ISS; IEA
- inx-12 (Innexin-12): is active in, IBA | located in, TAS PMID:11340620; ISS; IEA
- inx-10 (Innexin;Innexin-10): is active in, IBA | located in, IDA (part of body wall muscle cell) PMID:24130800; ISS; IEA
- unc-7 (Innexin;Innexin unc-7): is active in, IBA | located in, IMP PMID:7681023; IEA
- inx-16 (Innexin-16): is active in, IBA | located in, IDA (part of intestine) PMID:17825560; IDA (part of body wall muscle cell) PMID:24130800; ISS; IEA
- unc-1 (Band 7 domain-containing protein;Protein unc-1): located in, IDA PMID:27015090; IEA
- inx-11 (Innexin;Innexin-11): is active in, IBA | located in, IDA (part of body wall muscle cell) PMID:24130800; ISS; IEA
- inx-19 (Innexin-19): is active in, IBA | located in, IDA PMID:17512411; IEA
- nlr-1 (Neurexin like receptor 1): located in, IDA PMID:33238150; IEA
- unc-9 (Innexin;Innexin unc-9): is active in, IBA | located in, IDA (part of body wall muscle cell) PMID:24130800; IDA PMID:27015090; ISS; IEA

Genes annotated directly: is active in, IBA | located in, IEA (4):
che-7 inx-13 inx-15 inx-20

Genes annotated directly: is active in, IBA | located in, ISS; IEA (6):
- eat-5 (Innexin eat-5)
- inx-17 (Innexin-17)
- inx-2 (Innexin-2)
- inx-5 (Innexin-5)
- inx-6 (Innexin-6)
- inx-7 (Innexin;Innexin-7)
